Organism: Homo sapiens
Source: miEAA, miRWalk GO mature

microRNAs (3):
hsa-miR-7-5p, hsa-miR-24-3p, hsa-miR-30a-5p

microRNA set: GO0002098 trna wobble uridine modification
